GO term: hydroxymethylglutaryl-CoA synthase activity
Species: Rattus norvegicus
Database: Gene Ontology annotations
Description: Catalysis of the reaction: acetoacetyl-CoA + acetyl-CoA + H2O = (S)-3-hydroxy-3-methylglutaryl-CoA + CoA + H+.
Identifier: GO:0004421
Parent terms: is a acyltransferase activity, acyl groups converted into alkyl on transfer
Aspect: molecular function
Evidence codes: IBA biological aspect of ancestor; IDA direct assay; IEA electronic annotation; ISO sequence orthology; ISS sequence or structural similarity; TAS traceable author statement

Genes annotated directly (2):
- Hmgcs1 (3-hydroxy-3-methylglutaryl-CoA synthase 1): enables, TAS PMID:1972979; IDA PMID:8094614; IEA; ISS; 2 more
- Hmgcs2 (3-hydroxy-3-methylglutaryl-CoA synthase 2): enables, IDA PMID:1971108; TAS PMID:8097464; IEA; ISS; 2 more
